Organism: Homo sapiens
Source: miEAA, NPInter precursor

microRNAs (3):
hsa-mir-1301 hsa-mir-210 hsa-mir-222

microRNA set: UBA1
